Organism: Drosophila melanogaster
Source: Gene Ontology annotations
Aspect: biological process
Evidence codes: IBA biological aspect of ancestor; IMP mutant phenotype

Genes annotated directly (2):
- Oga (O-GlcNAcase): involved in, IMP PMID:24706800; IBA
- sxc (super sex combs): involved in, IMP PMID:24706800

Further genes annotated to more specific terms (152):
meigo, Stt3A, Mgat2, CG18278, CG8708, CG3253, CG15651, CG2975, Chsy, CG12910, CG3631, CG31915, alpha-Man-IIb, CG9395, Plod, Chpf, FucTA, CG31743, Pgant7, O-fut2, Pgant1, Dad1, FucT6, betaGlu, sll,
sgl, CG31776, Hexo1, GCS1, Hgsnat, fdl, CG9662, kud, Uggt, CG8673, FucTC, CG31139, O-fut1, CG10000, CG12715, rumi, Stt3B, Tmtc4, Csgalnact, Idua, CG9536, CG7840, GlcAT-P, Dpm2, Hsepi,
FucTD, Alg14, Ids, Mgat4a, Hexo2, CG34452, FucTB, Ost48, Gal, CG3149, CG30036, Xxylt, oxt, Edem2, Edem1, CG1827, rt, Pgant8, Pgant9, CG3655, Naglu, ttv, Alg2, Mgat1, tw,
GCS2beta, alpha-Man-IIa, GlcAT-I, Ostgamma, CG7579, sotv, Pgant3, Alg3, Tango14, CG34056, alpha-Man-Ib, C1GalTA, Hs6st, Alg9, Sulf1, GCS2alpha, CG7304, Gnptab, Alg11, CG33303, CG34451, Sgsh, ENGase, shams, beta3GalTII,
Eogt, botv, Tmtc2, CG8668, Pgant2, Papst2, Pmm2, CG15385, NTPase, CG6659, Ect3, CG3038, beta4GalT7, sfl, Pgant5, GlcAT-S, beta4GalNAcTA, sff, SiaT, Pngl, Dpm3, Pgant35A, Dpm1, Pgant6, Hs3st-A,
fng, CG5276, brn, ninaA, alpha-Man-Ia, Hs3st-B, wol, gny, xit, OstDelta, Gmppb, Tmtc1, CG11357, Pgant4, Tmtc3, beta-Man, Alg12, Alg1, Alg7, Alg13, Mgat4b, CG30037, CG33774, Alg10, CG31460,
Hs2st, GalT1

GO term: glycoprotein metabolic process
The chemical reactions and pathways involving glycoproteins, a protein that contains covalently bound glycose (i.e. monosaccharide) residues; the glycose occurs most commonly as oligosaccharide or fairly small polysaccharide but occasionally as monosaccharide.
Identifier: GO:0009100
Synonyms: glycoprotein metabolism
Parent terms: is a protein metabolic process; is a carbohydrate derivative metabolic process
Child terms with annotated genes: proteoglycan metabolic process (34); glycoprotein catabolic process (15); protein deglycosylation (3); glycoprotein biosynthetic process (140)
